Organism: Homo sapiens
Source: miEAA, NPInter mature

microRNAs (72):
- hsa-miR-101-3p
- hsa-miR-103a-2-5p
- hsa-miR-106a-3p
- hsa-miR-106b-3p
- hsa-miR-107
- hsa-miR-1206
- hsa-miR-1226-3p
- hsa-miR-132-3p
- hsa-miR-144-3p
- hsa-miR-15a-3p
- hsa-miR-15b-3p
- hsa-miR-16-1-3p
- hsa-miR-17-3p
- hsa-miR-181b-5p
- hsa-miR-181d-5p
- hsa-miR-195-3p
- hsa-miR-2052
- hsa-miR-20a-3p
- hsa-miR-20b-3p
- hsa-miR-212-3p
- hsa-miR-217-5p
- hsa-miR-224-3p
- hsa-miR-26b-3p
- hsa-miR-297
- hsa-miR-301a-3p
- hsa-miR-302a-3p
- hsa-miR-302b-3p
- hsa-miR-302c-3p
- hsa-miR-302d-3p
- hsa-miR-302e
- hsa-miR-3074-3p
- hsa-miR-3149
- hsa-miR-33a-3p
- hsa-miR-367-3p
- hsa-miR-372-3p
- hsa-miR-373-3p
- hsa-miR-376b-3p
- hsa-miR-376c-3p
- hsa-miR-377-3p
- hsa-miR-424-3p
- hsa-miR-4251
- hsa-miR-448
- hsa-miR-449b-3p
- hsa-miR-454-3p
- hsa-miR-491-3p
- hsa-miR-494-3p
- hsa-miR-497-3p
- hsa-miR-503-5p
- hsa-miR-507
- hsa-miR-512-3p
- hsa-miR-518a-3p
- hsa-miR-519d-3p
- hsa-miR-520a-3p
- hsa-miR-520b-3p
- hsa-miR-520c-3p
- hsa-miR-520d-3p
- hsa-miR-520e-3p
- hsa-miR-520g-3p
- hsa-miR-520h
- hsa-miR-526b-3p
- hsa-miR-527
- hsa-miR-545-3p
- hsa-miR-557
- hsa-miR-567
- hsa-miR-570-3p
- hsa-miR-591
- hsa-miR-646
- hsa-miR-675-3p
- hsa-miR-767-3p
- hsa-miR-875-3p
- hsa-miR-93-3p
- hsa-miR-935

microRNA set: MAP3K7
